Disease: mitochondrial complex V (ATP synthase) deficiency, nuclear type 4B
Species: Homo sapiens
Database: GenCC gene-disease validity submissions
Identifier: MONDO:0014091

Genes (1):
- ATP5F1A (ATP synthase F1 subunit alpha): strong (autosomal recessive, G2P) PMID:23596069 PMID:23599390
